Organism: Homo sapiens
Source: Harmonizome dataset TISSUES Curated Tissue Protein Expression Evidence Scores
Set type: tissue
Association: protein-tissue associations by integrating evidence from manual literature curation
Measurement: association by literature curation

Genes (2164):
A1CF A4GNT AACS AADAC AASDH AASDHPPT ABCA9 ABCB5 ABCB6 ABCC10 ABCC3 ABCE1 ABCF2 ABHD17A ABHD17AP1 ABHD2 ABLIM3 ABT1 ABTB2 ACAD11 ACADL ACADM ACADSB ACAT2 ACBD4
ACD ACKR5 ACO2 ACOT4 ACOT7 ACOX1 ACOX2 ACP1 ACSL4 ACSL5 ACTA2 ACTB ACTG1 ACTG2 ACTL6B ACTN1 ACTR1A ACTR1B ACTR3 ACTR3B ACTR6 ACTR8 ACTRT3 ACVR2A ACY3
ADAMDEC1 ADAMTS5 ADAP1 ADAT2 ADCK5 ADCY10 ADGRE5 ADGRF1 ADGRG1 ADGRG5 ADGRL3 ADH1B ADH6 ADH7 ADIPOR2 ADTRP AEN AFP AFTPH AGR2 AGRN AGTPBP1 AGTRAP AHCY AHCYL1
AHCYL2 AHI1 AHNAK2 AHRR AHSA2P AHSG AIDA AIFM2 AIG1 AK1 AK2 AKAP1 AKAP7 AKAP9 AKNAD1 AKR1A1 AKR1B1 AKR1B10 AKR1C1 AKR1C2 AKR1C3 AKR1E2 AKR7A2 AKR7L ALAS1
ALB ALDH18A1 ALDH1A1 ALDH1L1 ALDH2 ALDH3A1 ALDH9A1 ALDOA ALDOC ALG13 ALPG AMDHD1 AMIGO2 AMT ANAPC1 ANAPC5 ANG ANGPT1 ANGPT2 ANKEF1 ANKMY2 ANKRD13C ANKRD19P ANKRD34B ANKRD49
ANKZF1 ANPEP ANXA10 ANXA13 ANXA2 ANXA3 ANXA7 ANXA9 AOX1 AP1M2 AP3B1 AP3B2 AP3S2 APIP APOA1 APOA4 APOB APOBEC1 APPL2 APTX AQP10 AQP2 AQP3 AQP8 ARB2A
ARFGEF3 ARHGAP29 ARHGAP32 ARHGAP44 ARHGAP8 ARHGAP9 ARHGDIA ARHGEF10 ARHGEF10L ARHGEF17 ARHGEF19 ARHGEF38 ARID1A ARID5B ARL14 ARL15 ARL3 ARL6IP6 ARMC1 ARMC7 ARMC9 ARMCX4 ARPC2 ARSB ARSD
ASAP3 ASB13 ASB2 ASB7 ASB8 ASCC2 ASIC5 ASMTL ASPHD1 ASPM ASPN ASS1 ATAD3A ATF7 ATF7IP ATF7IP2 ATG16L1 ATG16L2 ATG9A ATIC ATL2 ATP10B ATP11B ATP2B1 ATP2C2
ATP4B ATP5F1A ATP5F1B ATP6V0D2 ATP6V1E1 ATP7A ATP8B1 ATP8B2 ATP8B4 ATPSCKMT ATRIP ATXN2L ATXN7 AURKA AXL AZGP1 B3GALT1 B3GALT5 B3GNT1 B3GNT3 B3GNT6 B4GALT4 BACE2 BAIAP2 BANK1
BARX2 BATF2 BBS1 BCAP31 BCAS3 BCHE BCL2L1 BCLAF1 BCLAF3 BCO1 BCS1L BEST2 BIN2 BIVM BKGD BLCAP BLTP1 BLVRB BMP4 BOD1L1 BOLA1 BOLA3 BORA BPGM BRAF
BRAT1 BRD3 BRI3 BSPRY BTBD10 BTBD2 BTF3 BTG1 BTN2A1 BTNL3 BTNL8 BTNL9 C11orf52 C14orf119 C14orf39 C16orf89 C17orf78 C19orf12 C1orf116 C1QTNF1 C1R C2 C2CD4A C3orf52 C6orf89
C8G CA7 CA9 CAAP1 CAB39 CACHD1 CACNA1C CACNB2 CACNB3 CACUL1 CACYBP CAD CADM2 CADPS2 CALB2 CALCOCO2 CALM1 CALM2 CALM3 CALML3 CALML4 CALR CAMKK2 CAMKMT CAMLG
CAPN13 CAPN9 CAPRIN1 CAPZA1 CAPZA2 CAPZB CARD14 CARD6 CARF CARMIL1 CARS2 CASC3 CASD1 CASK CASP5 CASP9 CASZ1 CAT CBLB CBLIF CBR4 CBX1 CBX3 CBX4 CBX8
CCDC136 CCDC80 CCDC88C CCDC92 CCHCR1 CCKAR CCKBR CCL11 CCL24 CCL26 CCL7 CCNB1IP1 CCSAP CCT2 CCT3 CCT5 CCT6A CCT7 CD109 CD151 CD164 CD177 CD274 CD300LF CD320
CD38 CD44 CD58 CD59 CD79A CD79B CD82 CDC20 CDC23 CDC25C CDC40 CDC42 CDC42EP4 CDCA4 CDCA7 CDCA8 CDH17 CDHR3 CDK10 CDK18 CDK5RAP1 CDK5RAP3 CDKN2AIP CDX1 CDX2
CEACAM1 CEACAM7 CENPN CENPQ CENPU CENPW CEP55 CEP76 CEP89 CERS5 CERS6 CES1 CES2 CES3 CFAP410 CFAP45 CFB CFD CFL1 CFLAR CGNL1 CHCHD1 CHCHD2 CHCHD4 CHCHD5
CHD8 CHD9 CHEK2 CHGA CHMP4C CHN1 CHN2 CHORDC1 CHP2 CHPF CHRFAM7A CHRNA7 CHST12 CHST15 CHST5 CIAO1 CIAO3 CIDEB CIDEC CIMAP1D CISH CKB CKMT1A CKMT1B CLCA1
CLCA4 CLCN3 CLCNKA CLDN2 CLDN3 CLDN4 CLDN7 CLDN8 CLEC18A CLEC18C CLEC2B CLEC7A CLIC5 CLIC6 CLINT1 CLIP1 CLMN CLNS1A CLPTM1L CLRN3 CLTC CLTRN CLU CMAS CMPK1
CNDP2 CNN1 CNNM2 CNOT11 CNOT8 CNPPD1 CNPY2 CNPY3 CNTLN COASY COG4 COL3A1 COLGALT2 COPA COPZ1 COQ10A COQ6 COQ8A CORO7 COTL1 CPE CPPED1 CPS1 CRABP2 CRADD
CREB3L1 CREB3L3 CRIP1 CRIPAK CRISP3 CRMP1 CRNN CRYAA CRYBG3 CRYM CS CSDC2 CSGALNACT2 CSNK1G2 CSTPP1 CTAG2 CTBP2 CTDP1 CTNNA1 CTNNAL1 CTNNB1 CTSB CTSC CTSE CTSL
CTSO CTSZ CUL3 CUX1 CUX2 CWC27 CWH43 CXCL17 CXCR3 CXCR4 CXXC1 CYB5D2 CYB5R1 CYBRD1 CYP27A1 CYP2B6 CYP2C18 CYP3A5 CYP4A11 CYP4F11 CYP4F12 CYP4F2 CYTL1 CZIB DAO
DAP3 DBR1 DCAF10 DCAF8 DCDC2 DCHS2 DDAH1 DDAH2 DDOST DDX19A DDX19B DDX20 DDX21 DDX24 DDX27 DDX51 DDX55 DEAF1 DEFA5 DEFA6 DEFB1 DENND1C DENND3 DEPP1 DEPTOR
DERL1 DGCR6L DHDH DHRS11 DHRS3 DHRS4L2 DHRS9 DHRSX DHX32 DHX35 DHX37 DHX40 DHX58 DIABLO DIDO1 DIO3 DISP1 DLX2 DMAP1 DMBT1 DMRT3 DNA2 DNAAF2 DNAAF5 DNAJA3
DNAJB12 DNAJB2 DNAJB5 DNAJC10 DNAJC19 DNASE1 DNHD1 DNMT3B DNTTIP2 DOCK10 DOCK2 DOK3 DOK4 DPEP1 DPH2 DPP4 DPP9 DPY19L4 DPYS DPYSL2 DPYSL3 DPYSL5 DRC3 DROSHA DSG2
DSN1 DST DSTN DTX2P1-UPK3BP1-PMS2P11 DUS1L DUS2 DUSP18 DUSP3 DUSP6 DVL2 DYNC1I2 DYRK1B E2F3 E2F4 E2F5 ECH1 ECHDC3 ECHS1 EDC4 EDEM2 EDN2 EEF1A1 EEF1A2 EEF1AKMT3 EEF1D
EEF1G EEF2 EFCAB7 EFHC2 EFNA3 EFR3A EGF EGLN1 EGLN3 EI24 EIF3D EIF3E EIF3I EIF3K EIF3L EIF4A3 EIF4E EIF4EBP1 EIF4ENIF1 EIF5A EIF6 ELAVL1 ELMO3 ELN ELOC
ELP6 EMB EMC3 EMCN ENC1 ENO1 ENO2 ENTPD3 ENTR1 EOGT EPCAM EPHB2 EPN3 EPRS1 EPS8L3 ERAL1 ERBB3 ERC1 ERCC6L EREG ERF ERLIN2 ERP29 ESAM ESD
ESRP1 ESYT2 ESYT3 ETFA ETFDH ETS2 ETV4 ETV7 EWSR1 EXOC3 EXOC3-AS1 EXOC3L1 EXOSC2 EZR FA2H FAAH2 FABP1 FABP2 FABP6 FABP7 FAH FAM110B FAM111A FAM114A1 FAM131A
FAM13A FAM151A FAM156A FAM161A FAM234A FAM3A FAM3C FAM3D FAM50A FAM87A FANCC FAU FBP2 FBXL12 FBXL19 FBXL20 FBXL5 FBXO22 FBXO30 FBXW5 FCGBP FCGRT FDX2 FEM1C FER1L4
FERMT1 FERMT2 FGD5 FGF19 FGF8 FGFR1 FGFR2 FGFR3 FGFR4 FGL2 FH FHIP1B FHIT FHL1 FHOD3 FIG4 FKBP2 FKBP8 FKBPL FKTN FLAD1 FLOT1 FLVCR1 FLVCR2 FMO1
FNTA FOLH1 FOS FOXA3 FOXF1 FOXH1 FOXI1 FOXM1 FOXO3 FOXRED2 FPGT FRMD8 FSCN1 FSTL4 FTH1 FTL FTSJ3 FUBP1 FURIN FUT3 FUT5 FUZ FZD1 FZD10 FZD2
FZD4 FZD5 FZD7 FZD9 G3BP1 G3BP2 GAA GABARAPL1 GADD45A GADD45B GADD45G GADD45GIP1 GAL3ST2 GALE GALNT10 GALNT11 GALNT12 GALNT14 GALNT2 GALNT6 GALNT9 GALR1 GANAB GANC GAPDH
GAPVD1 GAREM1 GAST GATAD2A GATD1 GATD3 GBP6 GCHFR GCNT3 GDA GDAP2 GDE1 GDI1 GDPD2 GDPD3 GEMIN6 GEMIN8 GFM1 GFM2 GGNBP2 GGT5 GGT6 GHDC GHRHR GHRL
GID8 GIMAP6 GIN1 GIPC2 GIPR GJB2 GKN1 GKN2 GLB1 GLB1L2 GLDN GLMP GLO1 GLP1R GLP2R GLRX2 GLS GLUD1 GLUL GNB3 GNE GNPNAT1 GOLGA2 GOLGA4 GOLIM4
GON4L GOSR1 GOSR2 GOT2 GPA33 GPATCH4 GPBP1L1 GPD2 GPHRA GPHRB GPR107 GPRC5A GPX3 GRAMD2B GRB2 GRB7 GREM1 GREM2 GRHPR GRM8 GSDMA GSDMB GSKIP GSN GSTA4
GSTM1 GSTM2 GSTP1 GTF2F1 GTF2H2C GTF2I GTF2IRD1 GTF2IRD2B GTF3C2 GTF3C6 GUCA2A GUCA2B GUCY2C GUF1 GUK1 GUSB H1-0 H2AC11 H2AC13 H2AC15 H2AC16 H2AC17 H2BC12 H2BC14 H3C1
H3C10 H3C11 H3C12 H3C2 H3C3 H3C4 H3C6 H3C7 H3C8 HABP2 HACD3 HACD4 HADHB HAUS5 HAUS6 HAUS7 HBG1 HBG2 HCK HDAC11 HDAC5 HDAC7 HDAC8 HDHD3 HDHD5
HDX HEATR6 HELQ HEPH HEPHL1 HERC6 HERPUD2 HFE HHLA2 HIBCH HKDC1 HLA-DRA HLA-DRB5 HLX HMBOX1 HMBS HMCN2 HMGB1 HMGN3 HMOX2 HNF1B HNRNPA0 HNRNPA2B1 HNRNPA3 HNRNPC
HNRNPDL HNRNPF HNRNPH1 HNRNPH3 HNRNPK HNRNPL HOOK3 HOXA9 HOXB5 HOXB6 HOXB7 HOXD10 HOXD9 HPDL HPGD HPS3 HPSE HRH2 HSD17B11 HSD17B2 HSD3B2 HSD3B7 HSDL2 HSP90AA1 HSP90AB1
HSPA1A HSPA1B HSPA4 HSPA5 HSPA8 HSPA9 HSPD1 HSPG2 HSPH1 HTR2B HTR3A HTR3B HTR4 HYAL1 IAH1 IARS1 ICA1 ICOSLG IDH1 IDH2 IDH3A IER2 IFI27L1 IFIT1 IFT38
IGF2BP2 IGFBP4 IGFLR1 IL12RB1 IL15 IL17RE IL1RN IL22RA1 IL32 IL36A IL37 ILF3 ILK IMMT IMPDH2 INA INO80B INPP1 INPP5B INSC INSL5 INTS11 INTS12 INTS8 IQCB1
IQGAP1 IRF2BP1 ISG15 ISOC2 ISX ITGA9 ITGB7 ITLN1 ITLN2 ITM2C ITPA ITPKB JAK1 JCHAIN JDP2 JMJD6 KANSL3 KATNBL1 KAZALD1 KCMF1 KCNJ13 KCNK15 KCTD5 KCTD9 KDELR3
KERA KHNYN KIAA1191 KIAA1549 KIDINS220 KIF16B KIF18A KIF20B KIF21A KIF24 KITLG KLC3 KLC4 KLHL15 KLHL24 KLK6 KLKB1 KLRK1 KMT5B KRAS KRT18 KRT20 KRT24 KRT7 KRT78
KRT8 KRTAP13-3 KRTCAP2 KYAT3 L3MBTL2 LAMB1 LAMTOR5 LARP1 LARP1B LARP4 LAT LCN2 LDHA LDHB LEFTY1 LEO1 LGALS1 LGALS12 LGALS2 LGALS3 LGALS3BP LGALS4 LGALS8 LGALS9 LGALS9B
LGALS9C LIF LILRB5 LIMA1 LIME1 LIPF LIPH LITAF LMLN LMNA LMNB1 LMO2 LNPK LNX2 LONRF3 LPAR2 LPCAT4 LPP LPXN LRG1 LRPPRC LRRC19 LRRC49 LRRC66 LRRC8E
LRRCC1 LRRFIP2 LSAMP LSG1 LSP1 LTA4H LTB LTBP3 LUM LYG1 LYPLA2 LYRM1 LYZ LZIC LZTR1 MACC1 MAFF MAGI3 MAIP1 MAMDC2 MANF MAP1B MAP2K2 MAP3K10 MAP3K9
MAP4 MAPK6 MAPKAP1 MAPKAPK3 MARCHF1 MARS1 MARS2 MBLAC2 MBNL2 MBOAT7 MBTD1 MC1R MCM2 MCMDC2 MCRS1 MDH1 MDM2 MDM4 MDP1 ME3 MECP2 MED1 MED18 MED4 MELK
MEP1A MEP1B MEPCE MEST METTL18 METTL25 MFF MFN1 MFSD1 MFSD11 MFSD6 MGA MGAM MGLL MGME1 MICAL1 MICAL2 MICALL2 MIOX MIR4315-1 MIR4315-2 MIS18BP1 MISP MLLT6 MLNR
MLX MMP10 MMP12 MMP13 MMP7 MOB2 MOCS1 MOCS2 MOGAT2 MORF4 MPPED2 MPST MPZL3 MRAP2 MREG MRM1 MRPL11 MRPL34 MRPL35 MRPL38 MRPL49 MRPS11 MRPS12 MRPS7 MS4A10
MS4A12 MSL1 MSMO1 MSRB3 MSTN MT1M MT1X MTAP MTARC2 MTDH MTERF1 MTERF4 MTG2 MTHFD2 MTIF3 MTMR11 MTMR8 MTRFR MTTP MUC12 MUC13 MUC17 MUC2 MUC20 MUC21
MUC3A MUC4 MUC6 MUCL3 MYCT1 MYH11 MYH14 MYL12B MYL6 MYLK MYO10 MYO15B MYO1A MYO5B MYO9B MYOM3 NAA15 NAA16 NAA35 NAA50 NAALADL1 NAALADL2 NABP1 NAGK NAGPA
NAGS NAPEPLD NARS1 NBL1 NBN NCBP3 NCF2 NCKAP1L NDE1 NDFIP1 NDRG2 NDUFA9 NDUFB9 NDUFS1 NDUFS3 NECAP2 NEK2 NEK3 NELL2 NEMF NENF NEUROG3 NFASC NFIB NFKB1
NICN1 NIP7 NIPA2 NIPSNAP1 NIPSNAP2 NKAIN3 NKAP NKX2-3 NLGN1 NLRP2 NLRP3 NLRX1 NME1 NME4 NMNAT3 NMRK1 NMUR2 NOB1 NOP14 NOP16 NOP2 NOS2 NOSTRIN NOTUM NOX1
NOXA1 NOXO1 NPHS2 NPM1 NPRL2 NPTN NQO1 NR1H4 NR1I3 NR2C1 NR4A1 NRBF2 NRF1 NRG1 NRIP2 NRXN3 NSMF NSUN3 NSUN4 NSUN5P2 NTN4 NTRK1 NUCKS1 NUDT13 NUFIP1
NUP160 NUP37 NUP62CL NUP85 NXPE1 NXPE2 NXPE4 OAS1 OCLN ODAPH ODC1 OGFOD2 OGG1 OGT OLFM4 OLFML3 ORMDL3 OSBPL2 OSER1 OSMR OTUB1 OTUD4 OTUD5 OVCA2 OXCT1
P3H1 P4HA3 P4HB P4HTM PA2G4 PABPC1 PAFAH1B1 PAFAH1B2 PAG1 PAMR1 PAPSS2 PAQR5 PAQR7 PARD3B PARK7 PARN PARP1 PARP12 PARP8 PARVB PATZ1 PAX4 PAX9 PAXIP1 PCBP1
PCDH18 PCGF2 PCMT1 PCNP PCNX1 PCNX2 PCNX3 PDCD7 PDE10A PDE5A PDE9A PDGFRA PDIA3 PDSS1 PDXP PDZK1 PEBP1 PECR PEDS1 PEDS1-UBE2V1 PEX11A PEX19 PEX26 PEX6 PFDN1
PFN1 PGA3 PGA4 PGAM1 PGAP3 PGC PGGHG PGK1 PGLS PGLYRP4 PGM2 PGPEP1 PHB1 PHB2 PHC2 PHETA2 PHF10 PHF19 PHF20L1 PHF23 PHF5A PHKA2 PHOSPHO1 PHYKPL PICK1
PID1 PIF1 PIGG PIGO PIGR PIK3R6 PIM3 PIMREG PITPNA PITPNM1 PKM PKNOX2 PKP3 PLA2G15 PLA2G2A PLA2G4F PLA2G5 PLAAT3 PLAAT4 PLAGL1 PLBD1 PLCD3 PLCL1 PLD3 PLEKHA1
PLEKHA3 PLEKHA5 PLEKHB1 PLEKHB2 PLIN3 PLK1 PLK2 PLOD3 PLS1 PLSCR1 PLSCR4 PLXNB1 PMF1 PMPCA PMS2P1 PMS2P3 PMS2P5 PNPLA6 PNPLA7 PODN PODNL1 POF1B POGZ POLR1A POLR1D
POLR2J POPDC2 POT1 POU2AF1 POU2AF3 POU2F3 PPA1 PPA2 PPHLN1 PPIA PPIE PPIL4 PPM1A PPM1B PPP1CA PPP1CB PPP1CC PPP1R11 PPP1R12A PPP1R14D PPP1R15B PPP1R1B PPP1R21 PPP1R26 PPP1R37
PPP1R9A PPP2R1A PPP2R3C PPP2R5D PPP4R3A PPP6R3 PPWD1 PQBP1 PRDM10 PRDX1 PRDX2 PRDX3 PRDX4 PRDX6 PRICKLE3 PRICKLE4 PRKAA1 PRKCZ PROC PROM1 PRPF4 PRPF40B PRPF6 PRPS1 PRR15
PRRC2B PRRC2C PRSS1 PRSS8 PSEN2 PSG3 PSKH1 PSMA1 PSMA2 PSMA7 PSMB10 PSMB2 PSMB3 PSMB6 PSMC2 PSMC3 PSMD14 PSME3IP1 PSTK PTBP1 PTCD3 PTGDR PTGER3 PTGES PTK7
PTOV1 PTPN12 PTPN23 PTPN3 PTPN4 PTPRB PTPRJ PTPRR PTTG1IP PUDP PUS7L PYCARD PYCR1 PYCR2 PYGB PYY QDPR QPCTL RAB11FIP1 RAB17 RAB19 RAB1A RAB21 RAB22A RAB23
RAB25 RAB3IL1 RAC1 RACK1 RAD17 RAET1E RALGPS1 RAN RANBP3 RAP1B RARG RARRES2 RASAL3 RASSF6 RASSF9 RBKS RBM15B RBM28 RBM8A RBP1 RBP2 RBP5 REC8 RECQL5 REG3A
REG4 REL RELA RELT REN RERGL RETNLB RETREG1 RETSAT REXO1 RGN RGS14 RHBDL2 RHCG RHEBL1 RHOA RHOF RHOJ RIMS1 RIPOR1 RIT1 RMC1 RNASE2 RNASE3 RNASEL
RNASET2 RNF111 RNF121 RNF166 RNF167 RNF185 RNF186 RNF19A RNF19B RNF20 RNF32 RNF38 RNF40 RNF43 RNGTT RNH1 ROBO4 RORC RP1L1 RPL13 RPL15 RPL18 RPL21 RPL24 RPL26
RPL27A RPL28 RPL3 RPL35A RPL37 RPL39 RPL5 RPL9 RPLP0 RPP21 RPRD1A RPS10 RPS15A RPS18 RPS18P12 RPS19 RPS2 RPS20 RPS21 RPS29 RPS3 RPS5 RPS6 RPS6KA1 RPS8
RPS9 RPSA RRP1 RRP7A RSAD1 RSL1D1 RSRC2 RTEL1 RTTN RUVBL1 RUVBL2 SAE1 SAMD9 SART1 SBF2 SCAP SCAPER SCEL SCFD2 SCN5A SCNM1 SCNN1A SDAD1 SDC4 SDCBP
SDCCAG8 SDHA SDR9C7 SEC11A SEL1L3 SELENBP1 SEMA4A SEMA4B SEMA4D SENP1 SEPTIN1 SEPTIN11 SEPTIN2 SEPTIN5 SERBP1 SERF2 SERPINA1 SERPINA4 SERPINB1 SERPINB4 SERPINB5 SERPINB6 SERPINB8 SETD2 SETDB2
SFTA2 SGIP1 SGK2 SGO2 SH3D19 SH3RF2 SHQ1 SHROOM3 SI SIAH1 SIDT1 SIGIRR SIRPB1 SIRT7 SLC10A2 SLC11A2 SLC12A2 SLC12A8 SLC13A1 SLC14A1 SLC15A1 SLC16A1 SLC16A9 SLC17A4 SLC17A5
SLC19A1 SLC19A2 SLC1A5 SLC22A11 SLC22A12 SLC22A2 SLC22A23 SLC22A4 SLC22A6 SLC22A7 SLC23A1 SLC23A3 SLC25A16 SLC25A3 SLC25A34 SLC25A39 SLC25A40 SLC26A3 SLC26A6 SLC27A2 SLC28A1 SLC28A2 SLC28A3 SLC29A1 SLC29A3
SLC2A3 SLC2A4 SLC2A5 SLC30A5 SLC30A9 SLC34A2 SLC35A2 SLC35A3 SLC35B2 SLC35B3 SLC35D2 SLC35E1 SLC35F2 SLC35H1 SLC36A1 SLC37A4 SLC38A12 SLC38A6 SLC39A10 SLC39A14 SLC39A3 SLC39A5 SLC39A9 SLC41A3 SLC44A2
SLC44A3 SLC44A4 SLC47A1 SLC47A2 SLC51A SLC5A10 SLC5A12 SLC5A4 SLC5A6 SLC5A9 SLC61A1 SLC66A1 SLC66A3 SLC6A18 SLC6A7 SLC71A1 SLC7A2 SLC9A2 SLC9A3 SLC9A4 SLC9A8 SLFN13 SLITRK6 SLPI SLTM
SLU7 SMAD2 SMAD3 SMAGP SMAP1 SMAP2 SMARCC2 SMARCD2 SMC6 SMCO4 SMG8 SMIM3 SMPDL3B SMR3B SMS SMTN SMU1 SMUG1 SMYD2 SMYD3 SNAP47 SNCG SND1 SNORA29 SNORD118
SNRNP25 SNRPA1 SNRPF SNTA1 SNTN SNX16 SNX2 SNX3 SNX33 SNX7 SOAT2 SOD1 SOD2 SOD3 SOX10 SOX15 SP1 SP110 SPAG16 SPATA20 SPATA7 SPCS3 SPDEF SPDL1 SPG11
SPG7 SPIB SPINK7 SPINT1 SPINT2 SPON2 SPRING1 SPRTN SQLE SRI SRP14 SRP72 SRPRB SRRM1 SRRM2 SRSF1 SRSF5 SRSF6 SRSF9 SS18L1 SSR2 ST13 ST3GAL4 ST6GALNAC6 ST7
ST7L ST8SIA1 STAP2 STARD10 STARD3 STARD3NL STARD5 STC1 STEAP3 STEAP4 STIP1 STK16 STK17A STK33 STMN1 STN1 STOML1 STRAP STT3A STUB1 STX12 STX3 STXBP6 SUGP2 SULF2
SULT1A1 SULT1C2 SUMF1 SUMF2 SUMO1 SUPT3H SURF1 SUSD2 SVEP1 SYBU SYMPK SYNCRIP SYNGR2 TAC1 TACC1 TACR2 TADA2B TADA3 TAF1B TAF2 TAGLN3 TAOK3 TARDBP TASP1 TBC1D22A
TBC1D23 TBC1D2B TBC1D9B TBCD TC2N TCAIM TCEA3 TCEAL3 TCEANC TCF19 TCF7L2 TCTN1 TDG TDP2 TDRD6 TEFM TENT4B TENT5A TERF2IP TERT TET3 TF TFB2M TFF1 TFF2
TFF3 TGFA TGFB1 TGM1 TGM2 THAP1 THEMIS THNSL2 THOC5 THOC7 THRAP3 THUMPD2 TICRR TIGD6 TIMM50 TINAGL1 TIPE2 TJP3 TLCD3A TLE1 TM2D3 TM4SF20 TM4SF4 TM9SF2 TMBIM1
TMC4 TMC5 TMC7 TMCO1 TMCO4 TMED10 TMEFF2 TMEM106B TMEM134 TMEM139 TMEM143 TMEM161A TMEM163 TMEM183A TMEM184A TMEM184C TMEM187 TMEM200A TMEM205 TMEM214 TMEM223 TMEM248 TMEM252 TMEM260 TMEM267
TMEM35A TMEM39A TMEM39B TMEM45B TMEM54 TMEM61 TMEM68 TMEM80 TMEM86A TMIGD1 TMOD2 TMOD3 TMPRSS11A TMPRSS11B TMPRSS15 TMPRSS4 TMTC1 TMTC3 TMX1 TMX3 TNFAIP8 TNFRSF10B TNFRSF21 TNIP1 TNPO3
TNRC6A TNS2 TOMM40 TOR3A TOR4A TP53 TP53I11 TP53I13 TP53I3 TP53RK TP73 TPD52 TPI1 TPK1 TPM1 TPM2 TPM3 TPM4 TPST2 TRABD2A TRAF1 TRAF2 TRAF3IP2 TRAPPC11 TRAPPC3
TRAPPC5 TRIM15 TRIM16L TRIM31 TRIM39 TRIM39-RPP21 TRIM8 TRIOBP TRIP10 TRIT1 TRMO TRMT1 TRMT2A TRMT2B TRNAU1AP TRPM6 TRPM7 TRPV4 TSC22D1 TSC22D3 TSEN15 TSEN2 TSHZ1 TSKU TSPAN1
TSPAN13 TSPAN3 TSPAN33 TSPAN8 TTC3 TTC38 TTR TUBA1A TUBA1B TUBA1C TUBAL3 TUBB TUBB2A TUBB2B TUBD1 TUFM TXN TXNDC12 TXNDC15 TXNL1 TYMS TYW1 TYW2 U2AF1L4 U2AF2
UBA1 UBAP1 UBE2D2 UBE2E1 UBE2E3 UBE2K UBE2N UBE2S UBE2V2 UBLCP1 UBQLN4 VIRMA VMA12 ZNG1A

Gene set: alimentary canal
The mucous membrane-lined tube of the digestive system through which food passes, in which digestion takes place, and from which wastes are eliminated. It extends from the mouth to the anus and includes the pharynx, esophagus, stomach, and intestines. (BRENDA Tissue and Enzyme Source Ontology, BTO_0000058)
